microtubule binding
Candida dubliniensis CD36, Gene Ontology annotations

Binding to a microtubule, a filament composed of tubulin monomers.

Identifier: GO:0008017
Parent terms: is a tubulin binding
Child terms with annotated genes: microtubule plus-end binding (2); microtubule lateral binding (1)
Aspect: molecular function
Evidence codes: IEA electronic annotation

Genes annotated directly: enables, IEA (7):
CD36_01960, CD36_10560, CD36_26070, KIP1, KIP2, KIP3, KIP4

Further genes annotated to more specific terms (2):
- CD36_34770 (uncharacterized protein)
- CD36_87640 (uncharacterized protein)
